Organism: Homo sapiens
Source: Enrichr library Jensen TISSUES
Set type: genes or proteins expressed in a tissue or cell type
Resource: http://tissues.jensenlab.org/

Genes (32):
SLC23A2, CNOT1, SIGMAR1, FAM110A, CYP11A1, HTATSF1, HAUS4, FOCAD, XPO6, ARPC4, SLC35A5, CLPTM1, BYSL, SLC1A5, PDGFB, SFT2D1, ALPG, MCM8, FBXO31, HAUS1, ZDHHC24, HIF1A, RTCB, CTU2, CCDC120,
SHC1, DEAF1, FERMT2, MAU2, FBH1, SLC35E2A, RADX

Set: Choriocarcinoma_cell
